# GOBP_ADENOHYPOPHYSIS_DEVELOPMENT

Organism: Homo sapiens
Source: MSigDB 2026.2.Hs, GO biological process

adenohypophysis development

Members (5):
- GHRH (growth hormone releasing hormone)
- DRD2 (dopamine receptor D2)
- POU1F1 (POU class 1 homeobox 1)
- BMP2 (bone morphogenetic protein 2)
- PITX2 (paired like homeodomain 2)

Exact source: GO:0021984
